Organism: Homo sapiens
Source: Gene Ontology annotations
Aspect: biological process
Evidence codes: IEA electronic annotation; TAS traceable author statement

Genes annotated directly (2):
- MPST (mercaptopyruvate sulfurtransferase): involved in, TAS PMID:9070219; IEA
- TST (thiosulfate sulfurtransferase): involved in, TAS PMID:9070219; IEA

GO term: cyanate catabolic process
The chemical reactions and pathways resulting in the breakdown of cyanate, NCO-, the anion of cyanic acid.
Identifier: GO:0009440
Synonyms: cyanate breakdown; cyanate catabolism; cyanate degradation
Parent terms: is a catabolic process
